detection of molecule of fungal origin
Bos taurus, Gene Ontology annotations

The series of events in which a stimulus from a molecule of fungal origin is received and converted into a molecular signal.

Identifier: GO:0032491
Synonyms: detection of fungal associated molecule; detection of fungus associated molecule
Parent terms: is a response to molecule of fungal origin; is a detection of chemical stimulus; is a detection of external biotic stimulus
Aspect: biological process
Evidence codes: IEA electronic annotation; ISS sequence or structural similarity

Genes annotated directly (1):
- CLEC7A (C-type lectin domain containing 7A): involved in, IEA; ISS
